peroxisome organization
Candida tropicalis MYA-3404, Gene Ontology annotations

A process that is carried out at the cellular level which results in the assembly, arrangement of constituent parts, or disassembly of a peroxisome. A peroxisome is a small, membrane-bounded organelle that uses dioxygen (O2) to oxidize organic molecules.

Identifier: GO:0007031
Synonyms: peroxisome organisation
Parent terms: is a organelle organization
Child terms with annotated genes: peroxisome fission (1); peroxisome inheritance (1); protein localization to peroxisome (7)
Aspect: biological process
Evidence codes: IEA electronic annotation

Genes annotated directly: acts upstream of or within, IEA (4):
ADR1, CTRG_00008, PEX1, PEX3

Further genes annotated to more specific terms (7):
CTRG_04019, CTRG_05804, PEX11, PEX13, PEX14, PEX5, PEX7
